Organism: Homo sapiens
Source: Enrichr library GTEx Tissues V8 2023
Set type: genes expressed above or below average in a tissue or tissue sample
Resource: https://gtexportal.org/home/

Up-regulated or higher (100):
- ACSM3 (acyl-CoA synthetase medium chain family member 3)
- ADAMTS1 (ADAM metallopeptidase with thrombospondin type 1 motif 1)
- ADRB3 (adrenoceptor beta 3)
- AMHR2 (anti-Mullerian hormone receptor type 2)
- ANGPTL5 (angiopoietin like 5)
- ARX (aristaless related homeobox)
- ASIP (agouti signaling protein)
- BAMBI (BMP and activin membrane bound inhibitor)
- BNC2 (basonuclin zinc finger protein 2)
- BST2 (bone marrow stromal cell antigen 2)
- CCNB1IP1 (cyclin B1 interacting protein 1)
- CD22 (CD22 molecule)
- CDH23 (cadherin related 23)
- CDK15 (cyclin dependent kinase 15)
- CHST7 (carbohydrate sulfotransferase 7)
- CLCN5 (Cl-/H+ antiporter 5)
- CLSTN2 (calsyntenin 2)
- CPZ (carboxypeptidase Z)
- CRYGD (crystallin gamma D)
- DET1 (DET1 partner of COP1 E3 ubiquitin ligase)
- ECEL1 (endothelin converting enzyme like 1)
- EIF3L (eukaryotic translation initiation factor 3 subunit L)
- EML5 (EMAP like 5)
- EPCIP (exosomal polycystin 1 interacting protein)
- FFAR1 (free fatty acid receptor 1)
- FOXL2 (forkhead box L2)
- FOXL2NB (FOXL2 neighbor)
- FPGS (folylpolyglutamate synthase)
- GALNT10 (polypeptide N-acetylgalactosaminyltransferase 10)
- GATA6 (GATA binding protein 6)
- GREB1 (growth regulating estrogen receptor binding 1)
- GSTM5 (glutathione S-transferase mu 5)
- HNRNPA1 (heterogeneous nuclear ribonucleoprotein A1)
- HOXC5 (homeobox C5)
- HOXD4 (homeobox D4)
- HS3ST1 (heparan sulfate-glucosamine 3-sulfotransferase 1)
- IGFBP5 (insulin like growth factor binding protein 5)
- IGSF10 (immunoglobulin superfamily member 10)
- INHA (inhibin subunit alpha)
- KLHDC8A (kelch domain containing 8A)
- LAG3 (lymphocyte activating 3)
- LEFTY2 (left-right determination factor 2)
- LHX9 (LIM homeobox 9)
- LPAR4 (lysophosphatidic acid receptor 4)
- MCC (MCC regulator of Wnt signaling pathway)
- MDK (midkine)
- METAP1D (methionyl aminopeptidase type 1D, mitochondrial)
- MEX3A (mex-3 RNA binding family member A)
- MMP21 (matrix metallopeptidase 21)
- MMP23B (matrix metallopeptidase 23B)
- MOB3B (MOB kinase activator 3B)
- NFATC4 (nuclear factor of activated T cells 4)
- NINL (ninein like)
- NRK (Nik related kinase)
- NXPH2 (neurexophilin 2)
- OBSL1 (obscurin like cytoskeletal adaptor 1)
- PBX3 (PBX homeobox 3)
- PEG3 (paternally expressed 3)
- PHF6 (PHD finger protein 6)
- PLXDC1 (plexin domain containing 1)
- PROK1 (prokineticin 1)
- RASL11B (RAS like family 11 member B)
- RBP1 (retinol binding protein 1)
- ROBO3 (roundabout guidance receptor 3)
- RPL23A (ribosomal protein L23a)
- RPL24 (ribosomal protein L24)
- RPL31 (ribosomal protein L31)
- RPL35A (ribosomal protein L35a)
- RPL5 (ribosomal protein L5)
- RPS20 (ribosomal protein S20)
- RPS25 (ribosomal protein S25)
- RPS27 (ribosomal protein S27)
- RPS3 (ribosomal protein S3)
- RPS4X (ribosomal protein S4 X-linked)
- RPS8 (ribosomal protein S8)
- SGCZ (sarcoglycan zeta)
- SIGLEC11 (sialic acid binding Ig like lectin 11)
- SIGLEC16 (sialic acid binding Ig like lectin 16 (gene/pseudogene))
- SIMC1 (SUMO interacting motifs containing 1)
- SLC4A3 (solute carrier family 4 member 3)
- SNCAIP (synuclein alpha interacting protein)
- ST13 (ST13 Hsp70 interacting protein)
- SULF2 (sulfatase 2)
- SYTL4 (synaptotagmin like 4)
- TCEAL9 (transcription elongation factor A like 9)
- TENM4 (teneurin transmembrane protein 4)
- TMEM221 (transmembrane protein 221)
- TMEM98 (transmembrane protein 98)
- TSHZ3 (teashirt zinc finger homeobox 3)
- TTC8 (tetratricopeptide repeat domain 8)
- UBXN8 (UBX domain protein 8)
- VLDLR (very low density lipoprotein receptor)
- WFIKKN2 (WAP, follistatin/kazal, immunoglobulin, kunitz and netrin domain containing 2)
- WIPF3 (WAS/WASL interacting protein family member 3)
- ZMYM3 (zinc finger MYM-type containing 3)
- ZNF431 (zinc finger protein 431)
- ZNF471 (zinc finger protein 471)
- ZNF556 (zinc finger protein 556)
- ZNF66 (zinc finger protein 66)
- ZNF665 (zinc finger protein 665)

Gene set: Ovary Female 70-79
